# spermine transport

Organism: Macaca mulatta
Source: Gene Ontology annotations
Aspect: biological process
Evidence codes: IEA electronic annotation

The directed movement of spermine, N,N-bis(3-aminopropyl)-1,4-diaminobutane, a polyamine formed by the transfer of a propylamine group from decarboxylated S-adenosylmethionine to spermidine, into, out of or within a cell, or between cells, by means of some agent such as a transporter or pore.

Genes annotated directly (1):
- SLC18B1 (solute carrier family 18 member B1): involved in, IEA

Further genes annotated to more specific terms (1):
ATP13A2

Identifier: GO:0000296
Parent terms: is a polyamine transport
Child terms with annotated genes: spermine transmembrane transport (1)
